Organism: Mus musculus
Source: TFLink, small- and large-scale evidence (part 2 of 2)

Targets, continued:
Ppara, Sec23a, Parp2, Uqcc6, Prkaca, Wdr26, Arid5a, Mmadhc, Serp2, Nudt4, Lrrd1, Gse1, St3gal5, Hscb, Mlec, Mob2, Txnl1, Garem1, Arl3, Hsdl1, Ndufb9, Tmprss6, Sh3bp1, Gon7, Uqcc2,
Rab21, Cdk9, Gtpbp6, Ddx39b, Plpp5, Fam98c, Lpp, Akr1b7, 4933406P04Rik, Setd5, Ctdspl2, Ccne1, Eif4e2, Ywhae, Actr3, Ssr4, Spring1, Dhx32, Sh2b3, Arl4d, Sos1, Hnrnpa0, Mycl, Mef2a, Mtch2,
Eea1, Tex30, Dmac2l, Zmat5, Plekha4, Snrpc, Rc3h1, Hexb, Zfp771, Gm21738, Nisch, Sft2d2, Marchf7, Slc7a6, Dcaf6, Nudt18, Magi1, Dapk1, Nek6, Rbks, Pcyox1, Hnrnpll, Zbtb1, Gch1, Esr1,
Acaa1b, Senp1, Rpl14, Rest, Colgalt1, Smap1, Rbm12, Grin2b, H2bc3, Nemf, Cps1, Ring1, Rbx1, Naa50, Tmem256, Prelid3b, Grina, Ugp2, Tmem120b, Cd82, Gm29427, Atp5f1e, Gm10717, Slc2a9, Pex6,
Nlk, Usp32, Irak1bp1, Gckr, Zbed4, Myh7b, Erlin1, Kif1c, Dnajc3, Dnajc11, Glud1, Arsg, Nufip2, Acacb, Arhgap29, Wdr77, Tapt1, Dync1h1, Slc35g1, Pafah2, Atp9a, Cisd1, Coq10b, Simc1, Foxk2,
Ccn1, Mmgt2, Bmal2, Birc5, Myo6, Orc6, Slc2a1, Dis3l, Myo5b, Hp1bp3, Ppp1r15b, Epb41, Lypla1, Arfgap2, Ric1, Nfkbiz, Stbd1, Ifrd2, Lrriq3, Cys1, H2ax, Edem3, Lmbr1l, Inca1, Pde4d,
Tmem168, Srp72, Kdm5b, Alcam, Ube3c, Aatf, Bag2, Rnh1, Larp4, Plcg1, Ints10, Fastkd1, Rnf41, Vps13b, Dio3, Adprh, Ddb1, Gclm, Rab3il1, Sema6c, Ncoa2, Trappc10, Etnk1, Prkcsh, Scamp2,
Fbxo4, Tmem63a, Lrrc75a, Slc72a1, Tra2a, Msl1, Strbp, Sptlc1, Setx, Zmynd8, Cyp2r1, Tmem192, Ggps1, Asb1, Dedd, Neurl1b, Slco3a1, Zfp746, Ttc23, Dusp1, Prkaa2, Slc35f5, Rps27l, Trp53inp2, Asgr2,
Zfp51, Fndc3c1, Yipf4, Ppa1, Rgs6, Nfat5, Trim25, Rbpj, Wiz, Gmnn, Atg101, Fam120a, Zscan26, Gsta4, Pwwp3a, Bbs5, Lmtk2, Cdc6, Casp9, Usp31, Tmem238, Rassf5, Ppa2, Trim24, Trhde,
Tesk1, Sbf2, Ccnh, Pcyt1a, Bclaf1, Tada1, Rwdd3, Lmtk3, Kbtbd12, Abhd5, Cpm, Agap1, Ntan1, Cbx1, Ubqln4, Pcsk5, Mfap1b, Psmd8, Bag1, Slc12a6, Pcbp2, Wwp2, Slc37a4, Ciart, Ythdf2,
Dync1li1, Coasy, St13, Ccdc88a, Traf3ip2, Tpst2, Wdr43, Dhx35, Rnf215, H1f2, Cd320, Cbs, Tbc1d9, Gpr12, Arhgef19, Slc66a2, Hs3st6, Gsap, Fads1, Irf2, Cnbp, Hagh, Bbc3, Mak16, Btbd3,
Setd1b, Hdac5, Dcaf7, Rbpms, Nat9, Enpp1, Myl6b, Irak2, Ndufb6, Bag6, Retreg2, Ets1, P4ha1, Birc2, Gpr107, Cdyl2, Rarres2, Mttp, Slc35a1, Pdcd2l, Micos13, Arid4a, Bcl7a, Fxyd1, Uba2,
Ttc39b, Tbpl1, Ccbe1, Noct, Fkbp1a, Tpt1, Akap11, Aldh6a1, Pgap2, Acbd5, Smoc1, Ripk1, Ube2g1, Hdlbp, Ddhd1, Mpp7, Manf, Metap2, Ctsl, Ebpl, Usp4, Slc25a11, Tmem179b, Dcun1d4, Gnptg,
Col15a1, Tcf12, Top6bl, Gatd3a, Arid4b, Slc7a5, Ptbp1, Ahctf1, Ube2b, Rabl6, Zfp770, Snrpd3, Rfc1, Mknk2, Eci1, Ptp4a1, Acbd3, Hdgf, Bcap29, Pcbd2, Slc35d1, Fmnl2, Slc30a5, Lima1, Tgfbr1,
Zbtb18, Lrch1, Apc, Scap, Eps15l1, Nprl3, Hars1, Pspc1, Mapk8, Lmo4, Ube2e1, Prf1, Gpc5, Rps12, Opa3, Dock3, Dpp8, Ppp1r12b, Nlgn2, Cox4i1, Kctd5, Rchy1, Actn4, Sec24d, Ssh2,
Deptor, Zscan2, Mccc1, Stx17, Fndc4, Phldb2, Ctdsp1, Ints11, Mat2a, Srsf1, Calm3, Fam229b, Cald1, Fpgt, Bpnt2, Polg2, Pdcd6ip, Gpi1, Ccnjl, Spata31e2, E4f1, Sh3gl1, Ndufa6, Tent4a, Sirt7,
Pdpk1, Nr0b2, Naa60, Gm11992, Sdc2, Mast2, Mrps6, Hnf1a, Slc6a8, Ssbp1, Jagn1, Lrp3, Trmt10a, Zdhhc5, Map7, Slc9a8, Sdf2, Hycc1, Psmg2, Esrp2, Syvn1, Hnrnpab, Fbxl13, Mcmbp, Psme3ip1,
Rai14, Selenot, Ap2b1, Scarb1, Nkapl, Fra10ac1, Gga3, Wdpcp, Cyp27a1, Nars2, H2-T5, G3bp1, Phf14, Ankle2, Haus2, Igfbp4, Lamtor2, Khk, Ubl3, Glipr2, Lrch4, Por, S100a10, Ost4, Dennd4b,
Zfyve1, Dag1, Slc25a10, Tiparp, Prkcd, Gapvd1, Vegfa, Taf5, Wrnip1, Tctn1, F10, Tas1r1, Bop1, Prpf4b, Ppp5c, Nsfl1c, Nab1, Atosb, Hpgd, Chrac1, Hspa8, Psmd5, Spin1, Serpinf2, Prdx6,
Selenow, Sdccag8, Srebf1, Gpr146, Nktr, Abcb9, Mpnd, Cnppd1, Gm21985, Shld2, Ccng1, Selenop, Usp37, Uimc1, Zfp219, Grb14, Trib1, Mettl25b, Pxmp2, Krit1, Slc35a3, Mphosph10, Map3k5, Aig1, Arl6ip1,
Pold3, Hibadh, Usp33, Ppfibp1, Ppm1e, Wfdc3, Rexo2, Ttk, Senp6, Gpr176, Surf2, Naa12, Ttc34, Onecut1, Ipmk, H13, Slc7a2, Miip, Kctd9, Msh2, Farp1, Shmt1, A530016L24Rik, Srrm2, Clk4,
Elk4, Hsp90b1, Fbxl9, Spryd7, Pomt1, Nfyb, Cystm1, Bmp7, Ankrd13c, Srsf9, Scrib, Jarid2, Morf4l1, C2, Zc3h7a, Usp15, Desi1, Harbi1, Lrrc42, Slc8b1, Kif13b, Cdc40, Ccng2, Apoc1, Hapln4,
Cmbl, Cemip2, Tat, Cbx2, Cdc27, Tardbp, Sdf2l1, Chd1l, Agpat3, Dpysl2, Rasgrp2, Topbp1, Lrrc8a, Sash1, Mob1a, Phf3, Cebpg, Ybx1, Gm28539, Tecpr1, Golga2, Creld2, Crebzf, Lztr1, Efr3a,
Napa, Fam169a, Glcci1, Gtf2e2, Pard6a, Dgka, Tgm2, Rab5c, Alkbh3, Mov10, Qrich1, Ttc1, Psmg1, Phip, Mrps33, Sipa1, Ccdc50, Zc3h12a, Mfhas1, Kif24, Paip2b, Ntn4, Kctd12, Srp9, Inpp4a,
Zswim7, Cdon, Eme2, Fam43a, Mia3, Tasor, Tm2d2, Rasal2, Creb3l3, Pde3b, Gm17535, Osbpl5, Gstp1, Rrp1b, Sdhd, Smdt1, Cdo1, Son, Anks6, Trf, Homer3, L2hgdh, Ddx39a, Hpcal1, Samd4,
Iqsec1, Blm, Enkur, Siva1, Nrm, Tom1l2, Faap100, Hdhd3, Acot8, Rcbtb1, Net1, Cbarp, Tut7, Dus2, Cdc73, Trim14, Gm5617, Mpp3, Plcxd1, Mcfd2, Cln5, Amacr, Nars1, Myo10, C8g,
Rbsn, Rpp14, Fbxo24, Vamp5, Txnrd2, Usp47, Grk2, Trim39, Ca14, Tjp2, Pfkfb3, Rcbtb2, Etv3, Rprd1b, Zfp697, Rps6ka2, Smad4, Calm1, Naa30, Atxn7l1, Napb, Vcl, Sptan1, Gfpt1, Cinp,
Fkbp8, Dcaf8, Mdm2, Tmem170b, Nr1d2, Kiz, Litaf, Gas2l1, Oxa1l, Nfkbia, Arnt, Fkbp15, Igf2bp3, Pmpca, Pdcd4, Rab36, AY074887, Zdhhc24, Tbc1d4, Cep126, Tgif1, Nup155, Sun2, Zfand5, Jak2,
Trak2, Cib1, Nup54, Mocs2, Tmco1, Trim62, Krcc1, Rab4a, Dennd11, Zfp467, Abca1, Pxdc1, Snx3, Fcna, Ablim1, Cpne1, Ifih1, Ccnk, Hectd2, Cpsf6, Ankrd46, Zfp874a, Ipo8, Gk, Rhot1,
Dcxr, Copb2, Appl1, Sapcd2, Cacul1, Slc30a9, Degs1, Cab39, Efcab14, Srcap, Cltc, Arl5a, Smarca5, Gpr137, Tob2, Tbc1d24, Lsm2, Tecpr2, Irf2bp2, Wdtc1, Mavs, Rbm7, Evi5, Gm20422, Aurkb,
Gprc5c, Klhl22, Csnk1d, Casp3, Ube2f, Faah, Sectm1b, Ahcyl2, Vps26a, Tbc1d10c, Rars2, Tsacc, Kbtbd4, Dennd5a, Fth1, Znfx1, Sesn2, Sowahc, Kdelr2, Ccdc149, Rbm26, Sh3bgrl3, Znhit1, Cyhr1, Ndufs3,
Ccnyl1, Pbld2, Tubb6, Dpy19l1, Nop53, Slc25a42, Elovl5, Atp2a2, Ttc39d, Phkb, Angptl8, Rheb, Snx19, Misp3, Dll1, Pyroxd1, Pkig, Sbno1, Acsl1, Selenos, Zfc3h1, Srrd, Hsf5, Onecut2, Skil,
Cpeb2, Herpud2, Npc1, Zfp354a, Qdpr, Nsun2, Hnrnpr, Man1a, Cdk5r1, Cap1, Ptprf, Sdcbp, Sh2b1, Pdcd10, Ndufs8, Isg20l2, Bbs12, Aldh1a2, Rab43, Ppp6r3, Myrf, Sqstm1, Mrps21, Mrpl12, Cul4a,
Pals1, Mtf1, Map4k5, Pdia5, Eef1a1, Tyms, Dolpp1, Rbbp6, Tnfrsf11a, Bcas3, Carinh, Pcsk4, Adam9, Pigu, Atf4, Tmem50b, Dclre1a, Gpr155, Morc2a, Tmem175, Ube2h, Acad12, Tanc1, Slx9, Hacd1,
Gm28051, Vdac3, H2-Q10, Rbm17, Wif1, Pts, Ntaq1, Krt13, Wdr45, Sec22b, Frmd4a, Ppp4r1, Far1, Chd2, Dennd5b, Mrps28, Nudt9, Adh5, Slc25a29, Camta2, Dyrk2, Dcakd, Tbk1, Uggt2, Cirbp,
Cabcoco1, Rint1, Fn1, Mgme1, Snap29, Echs1, Kank2, Zfand4, Cdk2ap2, Tbc1d7, Zfp689, Snx2, Commd5, Itgav, Psmd13, Slc26a2, Pex13, Prss53, Fos, 6430548M08Rik, Slc4a2, Adsl, Caskin1, Akap13, Srsf11,
Arl4a, Dhcr24, Hacd2, Dera, Mlh1, Kcmf1, Cep131, Atp5mk, Ap4b1, Agfg2, Cyp24a1, St6galnac6, Bod1, Ank1, Med29, Rasl10a, Gpx1, Ofd1, Gm28036, Rnf146, Rgs16, Tubb4b, Nmnat3, Det1, Etv6,
Steap4, Hrct1, Snrpa, Tbc1d2b, Clcn3, Clptm1l, Fry, Atp6v1b2, Prr14l, Lpin2, Usp45, Usb1, Emc10, C730034F03Rik, Rbms1, Pacsin2, Capns1, Ptma, Atl1, Ccdc66, Idh1, Rassf6, Hspe1, Dym, Nrg4,
Ehmt2, Zfp292, Lpin3, Ebag9, Sun3, Slc35b1, Mapk9, Mospd3, Plk2, Ube3a, Impact, Ubr7, Csrnp2, Gpr63, Eapp, Wbp11, Rpl4, Acer3, Azi2, Pawr, Foxa1, Opa1, Apbb1, Rin3, Nek9,
Lyrm2, Pex5, Tns2, Dact1, Lap3, Xrra1, Polr3gl, Rap2c, Atm, Smc2, Rere, Apoa5, Tti2, Ftcd, Derl2, Abhd6, Armc1, Cdc42ep4, Camk2d, Pdhb, G2e3, Pgls, Map4k4, Patl1, S1pr5,
Acadm, Zfp644, Fdx1, Mrps24, Rpusd4, Snupn, Mtnd1, Wasf1, Ppp2r5e, F3, Ghr, Dcph1, Cpt1a, Gm49342, Pkmyt1, Rnaseh2b, Gm11168, Rras, Cutc, Eif3d, Nsmce4a, Ppip5k2, Zfp709, B9d2, Top1,
Ormdl2, Rpl8, Mims1, Apbb2, Mtx1, Polr1c, Ythdf1, Stard4, Ulk2, Pex11a, Mrgbp, Narf, Hspa5, Chek2, Apobec1, Pnpt1, Chmp6, Usp10, Npat, Mcoln1, Adpgk, Tmem126b, Abraxas1, Pigt, Hinfp,
Chsy3, Abcb1a, Hsd17b4, Rab4b, Strn3, Ell2, Gnl1, Mfsd11, Erbb3, Serinc3, Fam168a, Unkl, Klf9, Aff4, Fads6, Bri3, Zfp384, Hes6, Mrap, Pard6b, Depdc7, Prxl2c, Vhl, Foxc1, Snx24,
Creg1, Dnajc1, Fzd7, H2az2, Sgms1, G3bp2, Pemt, Mylip, Cks1b, Mrps18c, Sri, Tpm1, Entr1, Sec16a, Arhgap28, Ftl1, Surf1, Tmem53, D5Ertd579e, Tlk2, Phf20, Sun1, Hnrnpu, Polr1g, Urad,
Rnd3, Ifngr2, Ppp4r2, H1f3, Icmt, Ccnf, Etfrf1, Rpl28, Azin1, Gorasp2, Fign, Mprip, Pidd1, Scaf11, Acmsd, Mtus1, Apba1, Ccdc51, Zfp280b, Ddi2, Sumo3, Tfdp1, Dbi, Ctnnb1, Oser1,
Zfp637, Vps11, Tmem106b, Mtx3, Sltm, Tbc1d31, Smad3, Usp2, Irf8, Stimate, Wee1, Spart, Chmp4b, Cox5b-ps, Gga2, Tc2n, Bltp1, Dazap1, Bbof1, Nr4a1, Pals2, Irf2bpl, Mau2, Smim29, Peds1,
Ube2t, Uspl1, Pank2, Lrrc58, Ap1s1, Phf1, Nkiras1, Rbm33, Wipi2, Rfwd3, Large2, Ubald1, Zfyve9, Atp6v1e1, Uros, Gm10715, Stag1, Il6st, Pik3r1, Aarsd1, Gm7008, Ttc19, Golm1, Efhd2, A230052G05Rik,
Irak3, Snx21, Cspp1, Ntn3, Gpd2, Itpr2, Tlcd3a, Nfs1, Trip4, Podn, Poldip2, Copb1, Pkdcc, Nde1, Marveld2, Elovl2, Slc38a6, Wdsub1, Il7, Rasa1, Msl2, Abi1, Reep3, Pip4p2, Mrps18b,
Cracdl, Ppp6r1, Mapk1, Amdhd1, Acsf2, Ipp, Acadvl, Lacc1, Rps15, Abhd14b, Abcc4, Ttc36, Slk, Eif4a1, Epn1, Birc3, Tepsin, Fbxo21, Dvl1, Chp1, Anks3, Retreg3, Uqcr10, P2ry1, Nectin3,
Mageb3, Ikzf4, Hacd3, Prpsap2, Rrbp1, 9430015G10Rik, Flad1, Rbck1, Or1i2, Senp8, Gas2, 2410002F23Rik, Mtmr10, Cyp51, Shc4, Gss, Smap2, Hgsnat, Idh3g, Wwc2, Prkag2, Sirt1, Map7d1, Slc51b, Pllp,
Fzd3, Champ1, Rela, Nemp1, Rtraf, Ccdc91, Ifrd1, Paf1, Gadd45b, Cdan1, Pttg1, Vma12, Acad10, Ttpal, Xylt2, Gak, Isoc1, Rpl27a, Cep152, Fbxw4, Lhpp, Sucla2, Pde7a, Sec63, Ccdc85b,
Glrx3, Ndufv2, Golga1, Tent2, Tmem208, Slc25a28, Khsrp, Hspa4l, Tollip, Wdr89, Rbm14, Dpf1, Rab2b, Catsper2, Tnfrsf9, Vac14, Atn1, Cpeb4, Tmem131, Ercc5, Stim2, Epm2aip1, Rbm4b, Zfp212, Rnd1,
Maea, Nelfb, Ttc14, Prpf19, Phf7, Usf3, Cracr2a, Clip1, Arhgap42, Epha7, Lrrc56, Zdhhc13, Glmn, Mat2b, Dram1, Ndfip1, Mmaa, Wtap, 4930519P11Rik, Tnik, Akap1, Ints3, Snx29, Clic4, Cops7a,
Srsf2, Ctbp1, Tet3, Tgif2, Rasa3, Eid2, Gm9958, Derl3, Agpat2, Gtf3c4, Ap1ar, Phyhd1, Six1, Blcap, Ywhab, Chuk, Btbd6, Repin1, D2hgdh, Dyrk1a, Pttg1ip, Ganab, Mpc1, Mix23, Eif4a2,
Slc4a7, Ccdc159, Rnf38, Reck, Mrps10, Map3k8, Ppp1r12c, Slc35c1, 2700049A03Rik, Snx8, Sphk2, Acsm5, Gm6658, Atp1b3, Xrn2, Dbp, Got1, Ascc3, Psmb2, Pgm2, Fzd5, Katnip, Mtarc2, Abcg4, Fbxo42,
Tpd52, Dtnb, Oxr1, Sgpp1, Irf6, Ddx55, Ins2, Ppil6, Tfrc, Gnat1, Pcdh1, Tnks2, Adck5, Nos1ap, Sox12, Ankrd10, Chrna2, Arid1b, Dclre1c, Yars2, Babam1, Tspan4, Ndufa5, Mal, Rbm38,
Cilk1, Rpl38, Atp2b1, Acvr2a, Mkrn1, Sema6d, Zfp318, Zdhhc3, Exosc10, Tob1, Drc3, Trip12, Elf2, Mal2, Stau2, Habp4, Ythdc1, Dpm1, 4930523C07Rik, Arhgef26, Srsf3, Stk11, Psmd3, Ptrh2, Mars2,
Pbx3, Slc60a2a, Sowahb, As3mt, Dact2, Kctd20, Spcs1, Ankrd28, Atad2b, Rrm2, Mrpl45, Xkr6, Dnajc19, Mdh2, Xkr8, Ap4m1, Ncoa7, Rap1gap, Trim29, Otulin, Rarg, Cadm1, Rnf123, H1f4, Tm9sf3,
Rpl3, Cryzl1, Mtres1, Gda, Aass, Fgg, Med17, Rnf11, Lypla2, Pdlim5, Wdr12, Pygo2, Slc12a7, Rnf19b, Reep6, Fis1, Srpra, Pole, Rab11fip4, Sympk, Eloa, Chmp3, Higd1a, Slc35a2, Hoxa7,
Mmp28, Tmem14c, Cyfip1, Comt, Hmgcl, Acot12, Srebf2, Plekhg2, Orai1, Rps6ka5, Usp24, Fnip2, Kansl2, Cyb5r1, Dusp3, Slc25a35, 4931422A03Rik, Zfp641, Ctsh, Rgl1, Aldh1b1, Psma6, Eef2kmt, Cnot6, Dusp4,
Sigmar1, Ncbp2, Ctsa, Slc37a2, Sypl1, Gnas, Nufip1, Stk40, Cdc42, Dhrs11, Shf, Armc8, Cd47, Sebox, Gm3625, Plxnb1, Zfp691, Thsd7a, Piezo1, Slc4a4, Clcn2, Abhd10, Vcpip1, Pabpc1, Dusp10,
Kbtbd7, Tbc1d17, Rnf217, Chd6, Sbk1, Nudcd2, Srpk1, Scyl2, Kat6a, Gtf2a1, Nup188, Cacybp, Rbm27, Mier2, Ttc7, Mcrip1, Tspan17, Galnt2, Tnrc6c, Kcnj2, Crybb3, Stxbp5, Polb, Rxylt1, Klf11,
Nudt8, Hmmr, Adss2, Rpap2, Ubr4, Myo18a, Dbnl, Acot13, Ehmt1, Tprg1l, Ppp1ca, Gm10720, Pdia6, Marchf8, Bmpr2, Lcp1, Arf4, Ankrd29, Synpo2, Ahcy, Znrf3, Abtb2, Ankrd33b, Thap12, Hgfac,
Rhbdd3, Phlda1, Prpf39, Ccdc122, Exph5, Atp6v0b, Srsf6, St3gal4, Dll3, Rida, Rps10, Trappc2, Zfp106, Ibtk, Tfg, Btg2, Gen1, Ep400, Nbeal1, Ccpg1, Sema3b, Safb, Ubb, Iba57, Cds2,
Rnf5, Ranbp1, Abcb11, Hmgb2, Arglu1, Kmt5a, Nap1l4, Dock9, Klrg2, Fam234b, Nr1i2, Ttc32, Zdhhc8, Gpr180, Cep95, Oga, Prr14, Zfyve16, Ap3b1, H2-Q4, Cxxc5, Pofut2, Zfp385b, Kxd1, Ptbp3,
Lmo7, Dgat2, Leng9, Glul, Zc3h12c, Acap1, Mcur1, Opn1sw, Rcc1l, Scaf4, Ttc9c, Ppdpf, Apbb3, Hsp90aa1, Npepps, Spaca6, Cfb, Diaph1, Cby1, Micos10, Gstm1, Thrap3, Ggnbp2, Rab2a, Vdac2,
Rad23b, Nr3c2, Tmem38b, Polrmt, Snrnp70, Slc20a1, Papola, Haus3, Creb3l2, Kansl1, Maskbp3, Stard10, Rdh14, Rgs2, Chchd4, Map3k2, Atp5mc3, Ccser2, Tspan15, Cyb5r4, Rab5if, Entpd8, Gatm, Nr4a2, Dhrs13,
Jdp2, Smurf2, Dnajc15, Hexa, Rala, Fam162a, Meis1, Rhoc, Fbxw2, Atg10, Terf2, F11r, Ogfrl1, Osbpl1a, Atad1, Actg1, Arfgef2, Rnf24, Arsa, Spata6l, Smg1, Appbp2, Med6, Trp53i11, Aldh2,
Bnip3, Cisd2, Aldh1l1, S100a16, Vwce, Phf10, Camk1, Trmt112, Slc35b2, Serbp1, Cnnm3, Ftsj3, Nle1, Slc1a1, Styxl1, Gm21992, Pgm1, Zfp346, Fndc3a, Lmna, Oxnad1, Abcg2, Raf1, Ap2a2, Lrrc57,
Gpat4, Cdc42ep1, Slc25a16, Ranbp2, Mff, Kri1, Aamp, Arpc2, Mx2, Klf10, Sfxn1, Trim7, Cyp2u1, Slc39a13, Ctnna3, Pura, Ephx2, Pcyt2, Fbxo3, Gm20518, Tmem87b, Lrrc24, Cox16, Rb1cc1, Chkb,
Klf15, Rnf19a, Atxn1, Wipf3, Ube2k, Brd3, Slain2, Arhgef11, Fam114a1, Dnmt3a, Mgat4b, Zswim3, Kbtbd8, Syncrip, Adhfe1, Trafd1, Nfatc2ip, Kctd13, Ngly1, Rbm39, Hnrnph1, Snrk, Ifnar2, Hps3, Btg1,
Setd2, Plk1, Armc6, Nr2c2, Hbegf, Ythdf3, Trappc2b, Ccdc40, Mapk6, Smad5, Ap1m1, Cggbp1, Ranbp9, Eno1, Ube2j1, Raver1, Mafb, Ostf1, Grpel2, Dlg3, Zfp788, Zbtb9, Gsk3a, Srp19, Igfals,
Mtnd4l, Zzef1, Rfk, Atp6v0a2, Ramp1, Pde8a, Dhtkd1, Yipf5, Necab2, Usp18, Dzip3, Snx4, Uri1, Rnaseh1, Cluh, Tomm6, Plec, Fads2, Dis3l2, Sdha, Tfcp2l1, Rab14, Lipa, Irs2, Psmd7,
Tmem243, Hikeshi, Pcmt1, Lrrc40, Kdm1a, Dock8, Vapa, Lipt2, Atp11c, Akt1s1, Smurf1, Gtf3c6, Dmxl1, Arl6ip6, Crat, Ddx6, Picalm, Fhip1b, Pitpnm2, Pklr, Fam168b, Gtf2a2, Iqank1, Ptpra, 4933430I17Rik,
Tnpo2, Ak4, Cox20, Ccna2, Trappc8, Slc30a1, Rad9b, Fosl2, Calm2, Aip, Bach1, Abcb6, Rigi, Hook1, Snx17, Fmn1, Pih1d1, Dnajc25, Sfmbt1, Mesd, Dvl2, Tnks, Tbc1d10a, Cobl, Mapkapk2,
Kirrel1, Hras, Slc37a1, Apobr, Pisd, Wdr82, Rgmb, Hecw2, Arhgap23, Pygo1, Mettl5, Tmem42, Ska3, Adamts12, Dgcr2, Rnf216, Adcy9, Snx11, Trim13, Sar1a, Nfic, Tnfrsf12a, Zwilch, Dnaja4, Pde4c,
Nsf, Cul1, Coa4, Ppp1r13b, Lrig1, P4ha2, Golt1a, Fpgs, Mycbp2, Ewsr1, Gng10, Dnmt1, Zbtb42, Snx5, Gpatch2l, Samhd1, Prr16, 4930438A08Rik, Fkbp4, Arsb, Pak2, Tsnax, Cdc14a, Shc1, Tmem165,
Zbtb44, Fras1, Pum1, Synpo, Fam149a, Man2a1, Mindy3, Utp4, Tbc1d15, Inhca, Atp7b, Ddx51, Fank1, Zbtb41, Ube2g2, Gars1, Brd1, Cat, Sp4, Rmnd5a, Ears2, Cd2ap, Brap, Nup205, Kctd19,
Oaf, Dpp3, Tmed4, Kptn, Zfp24, Tm4sf4, Hsd17b12, Akirin2, Acat1, Gphn, Matr3, Rac3, Grhpr, Nagk, Cfap100, Gucd1, Nckipsd, Cyp3a13, Tnfrsf14, Pros1, Plk3, Tox4, Rrn3, Bsdc1, Csnk2a2,
Taok3, Plod1, Hdhd5, Grb2, Glyr1, Bms1, Rmnd1, Trim2, Fam13b, Frs2, Npr2, Tkfc, Itsn1, Sugp1, Twf1, Tsn, Ash1l, Sharpin, Igfbp1, Rabepk, Sccpdh, Cyp2d26, Ndufb2, Trmu, Id2,
Atrnl1, Ca8, Kalrn, Fubp1, Rnf115, Hmg20a, Hfe, Dcun1d1, Nop2, Marchf5, H2-Q1, Rnf141, Pclo, Bcl3, Pde4dip, Focad, Dpy30, Adap2, Wbp1, Pkn1, Hipk1, Fzr1, Sirt2, Bbip1, Hlcs,
Rfxap, Slc60a2b, Rplp2, Retsat, Wwp1, Egln1, Grk6, Rabgef1, Cep68, Tspan33, Srsf10, Gnl3, Swap70, Mob3c, Zc3h18, Cycs, Skp1, H3-3a, Pias4, Trp53bp2, Chd4, Ube2i, Tle6, Vps54, Acsl3,
Suds3, Uqcrfs1, Fau, Camta1, Dip2a, Septin10, Akap9, Mrs2, Dclre1b, Acadl, Rcc1, Txndc5, Elp1, Zbtb38, Asph, Alg10, Cant1, Tmem131l, Odr4, Auh, Keap1, Mrpl55, Wasf2, Ppm1g, Fam124a,
Gm10382, Zfp628, Ppp1r12a, Tent5c, Uba1, Gdap2, Pick1, Brd4, Nherf1, Kcnk5, Odf2, Slx1b, Ten1, Styx, Nup153, Ddx19a, Pgp, Trap1, Prrt4, Cbx4, Tmem201, Rap1a, Gm49486, Ncapg, Qser1,
Smyd2, Ppp1r2, Mapkap1, Hyou1, Cnn3, Lin52, Fgf9, Puf60, Glrb, Mylk, Cdc37l1, Hmgn1, Rnf152, Fam13a, Thoc3, Rnf4, Trim3, Casp6, Atic, Slc10a1, Lss, Anapc13, Cnep1r1, Etnppl, Gmfg,
Scaf8, Cfl1, Fbxo36, Sik1, Fv1, Nadk2, Sema4b, 1810049J17Rik, Shroom1, Psen1, Spata33, Siah1a, Arhgap24, Wdr1, Ncstn, Slc11a2, F5, Epg5, Nfkbib, Pik3c2b, Tor1a, L3hypdh, Cox6c, Atp10d, Sf3b1,
Ap5s1, Rarb, Zbtb11, Gca, Cgn, Ilk, Six4, Rap1b, Card10, Zbtb7c, Stkld1, Angel2, Mfsd2a, Psmb3, Nol7, Brpf3, Ints6, Eif2b4, Smc5, Jkamp, Fam91a1, Rreb1, Fam53c, Atp1a1, Mtrf1l,
Tab1, Ndufs2, Rnf44, Fabp6, Nedd4l, Esam, Cebpb, Atxn7l3, Lig4, Fam227a, Map1lc3a, Eri3, Tpcn1, Heatr5b, Sardh, Thap2, Rev1, Dusp28, Uba6, Gstz1, Morc3, Tmem237, Mfn1, Chfr, Las1l,
Amer1, Asgr1, Lrrc8d, Sprtn, Creld1, Zmat3, Rab10, Foxred1, Map3k21, Lgals3bp, Prpsap1, Btc, Uso1, Swi5, Mapk7, Gatad2b, Skp2, Uvrag, Plekhm3, Zcchc2, Derpc, Tsc22d1, Smc3, Plekha5, BC049762,
Limk2, Mmd, Dglucy, Rbm47, Idh2, Cdr2, Zfp3, Prag1, Pnpla7, Mia2, Bap1, Ggnbp1, Tmem223, Gm10722, Bahcc1, Calu, Il4ra, Ipo7, Dusp23, Fars2, Nploc4, Rgl3, Rbbp4, Cks2, Apob,
Map2k2, Mgat2, Adgre5, Coq9, Fastkd3, Zscan25, Gchfr, Mvd, Haus5, Arpp19, Mis18a, Arl15, Tsc22d3, Krabd3, Letmd1, Rp9, Clec16a, Hexim1, Slc35e2, Usf2, Nuak2, Ugdh, Canx, Relb, Btbd10,
Raly, Snai1, Ppp1r15a, Cldn3, Gcat, Lgals9, Sult1a1, Zfp397, Rnf167, Grin3b, Capn10, Hmgcs1, Phyh, Aftph, Ube2d1, Dsp, Iqch, Pex19, Tdrd3, Ccdc117, Gm9955, Rps28, Prob1, Agpat1, Fkbp5,
Tmem129, Pitpna, Rps19, Zmynd19, Tubg1, Fgfr1op2, Slc35f3, Phactr4, Csf2ra, Sgpp2, Prkg1, Mettl26, Tasp1, Mapre2, Kif20b, Rps17, Mtco1, Atp6v1h, H6pd, Ubp1, Atl2, Mrps34, Brd2, Slc27a4, Pfdn2,
Nsd2, Leng8, Tmem135, Sdc1, Washc4, Timm23, Tbc1d13, Rasl10b, Ddx21, Atg3, Zfp800, Spata13, E030025P04Rik, Fah, Stk25, Pdia3, Epha1, Sned1

Transcription factor: Nr1h4 (nuclear receptor subfamily 1, group H, member 4)
